Gene set: cellular response to UV (GO:0034644)
Species: Danio rerio
Database: FishEnrichr library GO Biological Process GeneRIF Predicted zscore
Set type: genes predicted for the term from their co-expression with genes already linked to it

Genes (68):
aicda arrb2b camk1gb cap1 cd180 cdc14aa cdh6 chrna6 crb1 csf3a cxcl8a cxcl8b.1 ddit3 elovl4b enpp1 fscn2b gadd45aa gatd3l gnb1a gnb5b gpr132b guca1ab.1 havcr1 hipk2 hs3st3l
il4 il6 inab ip6k2a kdm7aa LOC100149700 ly86 lyn m17 marchf8 mmp13a.1 mmp9 mpeg1.1 mtf1 ndrg1b nme2a nrl opn1lw1 opn4.1 pde6c pdha1b pmaip1 prnpa rac2 raf1a
rbp3 reep6 rest rgs2 rho rhol six3b six7 slc7a7 smad7 spi1b tlr5a tnfa tnfb trpv1 tspan36 unc119a1 vax2
